Organism: Homo sapiens
Source: Enrichr library Orphanet Augmented 2021
Set type: genes associated with a disease
Resource: http://www.orphadata.org/

Genes (101):
- ABCA8 (ATP binding cassette subfamily A member 8)
- ACVRL1 (activin A receptor like type 1)
- ADAM33 (ADAM metallopeptidase domain 33)
- ADAMTS5 (ADAM metallopeptidase with thrombospondin type 1 motif 5)
- ADAMTSL1 (ADAMTS like 1)
- ADGRF5 (adhesion G protein-coupled receptor F5)
- ADGRL4 (adhesion G protein-coupled receptor L4)
- ANGPTL2 (angiopoietin like 2)
- APLNR (apelin receptor)
- AQP1 (aquaporin 1 (Colton blood group))
- ARHGEF15 (Rho guanine nucleotide exchange factor 15)
- BGN (biglycan)
- C1QTNF5 (C1q and TNF related 5)
- CACNA2D1 (calcium voltage-gated channel auxiliary subunit alpha2delta 1)
- CALD1 (caldesmon 1)
- CD34 (CD34 molecule)
- CDH11 (cadherin 11)
- CDH5 (cadherin 5)
- CLEC14A (C-type lectin domain containing 14A)
- COL14A1 (collagen type XIV alpha 1 chain)
- COL1A2 (collagen type I alpha 2 chain)
- COL3A1 (collagen type III alpha 1 chain)
- COL4A1 (collagen type IV alpha 1 chain)
- COL4A2 (collagen type IV alpha 2 chain)
- COL5A2 (collagen type V alpha 2 chain)
- COX7A1 (cytochrome c oxidase subunit 7A1)
- CRYAB (crystallin alpha B)
- CXCL12 (C-X-C motif chemokine ligand 12)
- CYYR1 (cysteine and tyrosine rich 1)
- DAAM2 (dishevelled associated activator of morphogenesis 2)
- DCN (decorin)
- DKK3 (dickkopf Wnt signaling pathway inhibitor 3)
- DOK5 (docking protein 5)
- ECSCR (endothelial cell surface expressed chemotaxis and apoptosis regulator)
- EDNRB (endothelin receptor type B)
- ERG (ETS transcription factor ERG)
- FAM162B (family with sequence similarity 162 member B)
- FAT4 (FAT atypical cadherin 4)
- FBLN2 (fibulin 2)
- FBN1 (fibrillin 1)
- FBXL7 (F-box and leucine rich repeat protein 7)
- FGD5 (FYVE, RhoGEF and PH domain containing 5)
- FIBIN (fin bud initiation factor homolog)
- FLT1 (fms related receptor tyrosine kinase 1)
- FMOD (fibromodulin)
- FRZB (frizzled related protein)
- FSTL1 (follistatin like 1)
- GJA1 (gap junction protein alpha 1)
- GJA4 (gap junction protein alpha 4)
- GJA5 (gap junction protein alpha 5)
- HEPH (hephaestin)
- HSPB6 (heat shock protein family B (small) member 6)
- IGFBP5 (insulin like growth factor binding protein 5)
- ISLR (immunoglobulin superfamily containing leucine rich repeat)
- JCAD (junctional cadherin 5 associated)
- KDR (kinase insert domain receptor)
- LAMA2 (laminin subunit alpha 2)
- LAMA4 (laminin subunit alpha 4)
- LDB2 (LIM domain binding 2)
- LMOD1 (leiomodin 1)
- LRRC32 (leucine rich repeat containing 32)
- LUM (lumican)
- LYVE1 (lymphatic vessel endothelial hyaluronan receptor 1)
- MEDAG (mesenteric estrogen dependent adipogenesis)
- MMP2 (matrix metallopeptidase 2)
- MRGPRF (MAS related GPR family member F)
- MXRA5 (matrix remodeling associated 5)
- MYCT1 (MYC target 1)
- NTM (neurotrimin)
- OLFML3 (olfactomedin like 3)
- PAMR1 (peptidase domain containing associated with muscle regeneration 1)
- PCDH18 (protocadherin 18)
- PDGFRA (platelet derived growth factor receptor alpha)
- PDGFRB (platelet derived growth factor receptor beta)
- PLPP3 (phospholipid phosphatase 3)
- PLSCR4 (phospholipid scramblase 4)
- PODN (podocan)
- POSTN (periostin)
- PREX2 (phosphatidylinositol-3,4,5-trisphosphate dependent Rac exchange factor 2)
- PRKG1 (protein kinase cGMP-dependent 1)
- PTPRB (protein tyrosine phosphatase receptor type B)
- RAMP2 (receptor activity modifying protein 2)
- RASL12 (RAS like family 12)
- RGS5 (regulator of G protein signaling 5)
- RHOJ (ras homolog family member J)
- ROBO4 (roundabout guidance receptor 4)
- RUNX1T1 (RUNX1 partner transcriptional co-repressor 1)
- SGIP1 (SH3GL interacting endocytic adaptor 1)
- SHROOM4 (shroom family member 4)
- SOX17 (SRY-box transcription factor 17)
- SPARC (secreted protein acidic and cysteine rich)
- SULF1 (sulfatase 1)
- TAGLN (transgelin)
- TCEAL7 (transcription elongation factor A like 7)
- TEK (TEK receptor tyrosine kinase)
- THBS2 (thrombospondin 2)
- THY1 (Thy-1 cell surface antigen)
- TMEM47 (transmembrane protein 47)
- VWF (von Willebrand factor)
- ZNF423 (zinc finger protein 423)
- ZNF521 (zinc finger protein 521)

Gene set: Blue rubber bleb nevus ORPHA:1059
